Organism: Macaca mulatta
Source: Gene Ontology annotations
Aspect: cellular component
Evidence codes: IEA electronic annotation

Genes annotated directly (1):
- GEMIN5 (gem nuclear organelle associated protein 5): part of, IEA

GO term: SMN-Gemin2 complex
A protein complex that contains the survival motor neuron (SMN) protein and Gemin2; may form the stable core of the larger SMN complex.
Identifier: GO:0034718
Parent terms: is a RNA polymerase II transcription regulator complex; is a Sm-like protein family complex
